Organism: Homo sapiens
Source: Enrichr library Pfam InterPro Domains
Set type: genes whose proteins contain a domain or belong to a family
Resource: ftp://ftp.ebi.ac.uk/pub/databases/interpro/

Genes (34):
- ADAM10 (ADAM metallopeptidase domain 10)
- ADAM11 (ADAM metallopeptidase domain 11)
- ADAM12 (ADAM metallopeptidase domain 12)
- ADAM15 (ADAM metallopeptidase domain 15)
- ADAM18 (ADAM metallopeptidase domain 18)
- ADAM19 (ADAM metallopeptidase domain 19)
- ADAM2 (ADAM metallopeptidase domain 2)
- ADAM21 (ADAM metallopeptidase domain 21)
- ADAM22 (ADAM metallopeptidase domain 22)
- ADAM23 (ADAM metallopeptidase domain 23)
- ADAM28 (ADAM metallopeptidase domain 28)
- ADAM29 (ADAM metallopeptidase domain 29)
- ADAM30 (ADAM metallopeptidase domain 30)
- ADAM32 (ADAM metallopeptidase domain 32)
- ADAM33 (ADAM metallopeptidase domain 33)
- ADAM7 (ADAM metallopeptidase domain 7)
- ADAM8 (ADAM metallopeptidase domain 8)
- ADAM9 (ADAM metallopeptidase domain 9)
- ADAMDEC1 (ADAM like decysin 1)
- ADAMTS1 (ADAM metallopeptidase with thrombospondin type 1 motif 1)
- ADAMTS10 (ADAM metallopeptidase with thrombospondin type 1 motif 10)
- ADAMTS12 (ADAM metallopeptidase with thrombospondin type 1 motif 12)
- ADAMTS14 (ADAM metallopeptidase with thrombospondin type 1 motif 14)
- ADAMTS15 (ADAM metallopeptidase with thrombospondin type 1 motif 15)
- ADAMTS17 (ADAM metallopeptidase with thrombospondin type 1 motif 17)
- ADAMTS18 (ADAM metallopeptidase with thrombospondin type 1 motif 18)
- ADAMTS19 (ADAM metallopeptidase with thrombospondin type 1 motif 19)
- ADAMTS2 (ADAM metallopeptidase with thrombospondin type 1 motif 2)
- ADAMTS20 (ADAM metallopeptidase with thrombospondin type 1 motif 20)
- ADAMTS3 (ADAM metallopeptidase with thrombospondin type 1 motif 3)
- ADAMTS4 (ADAM metallopeptidase with thrombospondin type 1 motif 4)
- ADAMTS7 (ADAM metallopeptidase with thrombospondin type 1 motif 7)
- ADAMTS9 (ADAM metallopeptidase with thrombospondin type 1 motif 9)
- IPR002870

Gene set: Peptidase M12B N
